# Lymphomatous thyroiditis

Organism: Homo sapiens
Source: Enrichr library Rare Diseases AutoRIF ARCHS4 Predictions
Set type: genes associated with a disease
Resource: https://amp.pharm.mssm.edu/geneshot/

Genes (200):
ABCD1, ACOD1, ACP5, ACSL1, ADA2, ADORA2A, ADPRH, AMPD3, ARAP1, ARHGAP31, ARHGEF11, ARHGEF2, ARID5A, BCL3, C1QA, C1QC, C3AR1, CAPG, CASP5, CCL3L3, CCR1, CCR5, CCRL2, CD163, CD274,
CD4, CD40, CD68, CEBPB, CH507-9B2.1, CHMP4B, CHST11, CREG1, CSF1R, CTSB, CTSD, CTSH, CTSZ, CXCL16, CXCL3, CYBA, CYTH1, DHX58, DRAM1, DUSP5, EFHD2, EHBP1L1, EHD1, ELF4, ELL,
EMILIN2, FCER1G, FCGRT, FERMT3, FLVCR2, FOLR2, FOSL2, FTL, FURIN, GAK, GBP2, GM2A, GPR132, GPR84, GRAMD1A, GRINA, GRN, HCK, HELZ2, HLA-A, HLA-DRB1, ICAM1, IER3, IFI30, IFIH1,
IFNGR2, IL10RA, IL15RA, IL1RN, IL27, IL4R, IRAK2, IRF5, IRF7, KCNN4, KCNQ1, KLF13, LACTB, LAMP1, LAP3, LAPTM5, LCP2, LGALS9, LGMN, LILRB1, LILRB2, LILRB4, LILRB5, LITAF, MAN2B1,
MAP2K3, MAPKAPK2, METRNL, MGAT1, MMP19, MMP9, MOB3C, MSC, MVP, MYO1G, MYO9B, NFKB1, NFKB2, NFKBIE, NINJ1, NIPAL4, NPL, NUCB1, OASL, OGFR, OSCAR, PARP10, PARP12, PFKFB3, PIK3AP1,
PIK3R5, PILRA, PIM3, PLAUR, PLEKHM2, PLEKHO1, PLEKHO2, PML, PPP1R18, PRKCD, PSAP, PTPN1, RAB35, RAB7B, RAPGEF1, RELB, RHOG, RIPK1, RNASE1, RNF19B, RPS6KA1, SBNO2, SH3BP1, SIGLEC1, SIGLEC9,
SIRPA, SLAMF1, SLAMF7, SLC15A3, SLC2A6, SLC43A2, SLC43A3, SOCS1, SOCS3, SOD2, SPHK1, SPI1, SPSB1, SQOR, SRC, STAB1, STAT5A, STAT6, STK40, STX11, STXBP2, SUSD6, TAP1, TCIRG1, TICAM1,
TLR2, TMBIM1, TMEM127, TNF, TNFAIP2, TNFAIP8, TNFRSF14, TNFRSF1B, TNIP1, TOM1, TPP1, TRAF1, TRIM25, TRIP10, TSPAN33, TYMP, TYROBP, UNC93B1, USF2, USP12, VASP, VAV1, VSIG4, ZC3H12A, ZNFX1
